Therapeutic Target Database, successful target

Drugs by highest clinical status
Approved: Pemigatinib (inhibitor)
Phase 4: Trapidil (inhibitor)
Phase 3: BMS-582664 (inhibitor); TKI258 (inhibitor); E-3810 (inhibitor)
Phase 2: B-701 (antagonist); Recifercept; Debio 1347 (inhibitor)
Phase 1/2: AEE-788 (inhibitor); MK-2461 (inhibitor)
Phase 1: Anti-FGFR3; SAR442501
Terminated: PD-0183812 (inhibitor)
Investigative: AV-370; SU5402 (inhibitor); 5,11-Dimethyl-6H-pyrido[4,3-b]carbazol-9-ol (inhibitor); ACTB-1003 (inhibitor); PMID21493067C1d (inhibitor); Ro-4396686 (inhibitor)

Function: Plays an essential role in the regulation of chondrocyte differentiation, proliferation and apoptosis, and is required for normal skeleton development. Regulates both osteogenesis and postnatal bone mineralization by osteoblasts. Promotes apoptosis in chondrocytes, but can also promote cancer cell proliferation. Required for normal development of the inner ear. Phosphorylates PLCG1, CBL and FRS2. Ligand binding leads to the activation of several signaling cascades. Activation of PLCG1 leads to the production of the cellular signaling molecules diacylglycerol and inositol 1,4,5-trisphosphate. Phosphorylation of FRS2 triggers recruitment of GRB2, GAB1, PIK3R1 and SOS1, and mediates activation of RAS, MAPK1/ERK2, MAPK3/ERK1 and the MAP kinase signaling pathway, as well as of the AKT1 signaling pathway. Plays a role in the regulation of vitamin D metabolism. Mutations that lead to constitutive kinase activation or impair normal FGFR3 maturation, internalization and degradation lead to aberrant signaling. Over-expressed or constitutively activated FGFR3 promotes activation of PTPN11/SHP2, STAT1, STAT5A and STAT5B. Secreted isoform 3 retains its capacity to bind FGF1 and FGF2 and hence may interfere with FGF signaling. Tyrosine-protein kinase that acts as cell-surface receptor for fibroblast growth factors and plays an essential role in the regulation of cell proliferation, differentiation and apoptosis.
EC number: EC 2.7.10.1
Class: Kinase
Synonyms: JTK4; FGFR-3; CD333
Gene: FGFR3
Target: Fibroblast growth factor receptor 3 (FGFR3)
